# CASK (calcium/calmodulin dependent serine protein kinase)

Organism: Homo sapiens
Source: KEA3, STRING.bind library
Content: physical partners from STRING

Interacting proteins (327):
SPTB, FRMD7, KSR2, IRAK3, GUCA1A, EPHB4, RHBDL3, EHBP1L1, GRIP2, CRIP1, SRC, DMPK, DSP, EPHA5, PBK, MYL3, DRC8, TNNC1, MYL2, LRRK2, MICALL1, MICAL3, ENTPD1, NCS1, MYL10,
BRAF, NTRK2, PVALB, FGR, CSRP3, WHRN, SHANK2, GRID1, SPTBN4, GRIN2D, CLMN, CALB2, GOPC, ACVR1C, GRID2, MAGI3, DSTYK, IRAK2, CDC42BPA, KCNIP2, AKT3, MST1R, AIF1L, CALM3, MLKL,
PKDCC, AMOTL1, BTK, SPTBN1, EPHA3, GRIK1, DYTN, SHANK1, SPTBN2, ACTN1, PLEC, KCNIP1, TGFBR1, DMD, PDZD2, FES, SYK, CRIP2, SPATA21, TESK2, FLNC, LIMK2, TBK1, GRIK5, ROR2,
CRIP3, GRIN3A, GUCA1C, EVPLL, GRIN1, EFCAB6, ROS1, GRIA3, BMX, PPP3R2, CIB3, CSK, SDC3, TGFBR2, GRIN2B, TESC, HPCAL4, EPPK1, JAK3, CABP5, MALT1, MAP3K10, EPHB3, CALM1, AKT1,
DRP2, MYL12B, NLGN2, GRIN2C, FRK, ARAF, MAP3K7, CDC42BPG, MUSK, NTRK3, MAP3K20, GAS2, FLNA, MAMDC4, ACTN4, SPECC1L, MYL6B, EPB41L5, LCK, MICAL2, EFCAB3, LIMA1, CABP7, PRKCZ, TNNI3K,
TXK, CARD11, RNASEL, PRKCI, ABL1, CARD10, APBA3, EPHB1, LIN7B, BMPR1A, EHBP1, CALM2, AMOT, CIB1, DLG2, CSRP1, EPB41L1, EPHB6, NRXN3, EPB41L2, EPB41L4B, MOS, ROR1, NCALD, CALN1,
FLNB, IKBKE, MYL11, MYL6, PTK6, GAS2L1, APBA1, LIMK1, EPHA7, SDC1, SMTNL2, INSRR, IKBKB, GRIA2, NLGN3, MERTK, AIF1, EPHB2, BMPR1B, ABL2, EPB41L3, LRRK1, DST, HCK, CETN1,
TNNC2, LCP1, JAK2, GRIA4, RAF1, EPHA8, PPL, ACVR1, GRIK3, CALB1, ROCK2, CIB2, MACF1, CIT, PTK7, VSNL1, INSR, NPHS1, ACTN3, TESK1, CALML6, CETN2, RIPK4, SPECC1, YES1,
DLG3, MYL9, EFCAB13, ITK, TYRO3, SRMS, HPCAL1, CARD14, TYK2, AXL, MICALL2, CDC42BPB, MYL4, LIN7C, PATJ, ACVRL1, AMHR2, EPHA2, MICAL1, ERN1, CALML3, MAP3K21, OCM, KCNIP3, CHP1,
OCM2, NTRK1, GSK3A, KIRREL1, PIDD1, TEC, LTK, NRXN2, DLG1, SDC4, RIPK2, GRIK4, ACVR2B, GSK3B, ALK, SYNE2, RIPK1, CLXN, MYL12A, SMTNL1, DLG4, GRIK2, EFCAB9, BLK, EPHA6,
LIN7A, CABP1, FER, EPB41, MPDZ, LIMD2, RCVRN, CHP2, LRGUK, DLG5, JAK1, CABP2, CABP4, GRIN3B, MAP3K11, KCNIP4, ANKK1, PLS1, CSRP2, ACTN2, MET, RIPK3, EFCAB11, NLGN4X, GAS2L3,
EPHA10, SYNE1, LYN, USP32, SDC2, MATK, EPHA4, RAB3A, BCL10, FYN, APBA2, ROCK1, SPTBN5, KSR1, ACVR1B, ZAP70, A1BG-AS1, IRAK1, GUCA1B, MYL5, MYL7, PPP3R1, BMPR2, UTRN, TAMALIN,
CHUK, SMTN, EVPL, EFCAB7, IRAK4, MAP3K9, HPCA, ACVR2A, CETN3, NRXN1, EPHA1, SCGN, PASK, NLGN1, CASKIN1, PLS3, GRIA1, AKT2, MALRD1, CALML5, GAS2L2, GRIN2A, CALML4, MYL1, IGF1R,
CIB4, ERN2
